Organism: Homo sapiens
Source: PTMsigDB
Category: kinase substrate sites curated by PhosphoSitePlus

Substrates and sites (6):
- EEF2K (eukaryotic elongation factor 2 kinase): S78
- TRPM7 (transient receptor potential cation channel subfamily M member 7): T1482; S1258; S1287; T1537; S1404; S1387; T1405; S1390; T1435; T1265; T1542; S1463; T1685; S1851; S1358; S1695; S1468; S1543; S1660; S1193; S1477; S1860; T1471; S1569; T1583; T1830; S1615; S1446; S1456; S1255; T1455; S1779; T1163; S1476; S1598; S1567; S1191; T1551; S1493; S1533; T1505; S1271; T1508; S1407; S1513; S1527
- TMOD1 (tropomodulin 1): S2; T54
- MYH9 (myosin heavy chain 9): S1808; S1803; T1800
- ANXA1 (annexin A1): S5
- PLCG2 (phospholipase C gamma 2): T1045; S1164

Kinase: ChaK1/TRPM7
